Organism: Homo sapiens
Source: DisGeNET, all sources
Class: Disease or Syndrome

Score 0.3 or more (1):
- SEPTIN9 (septin 9)

Score below 0.1, mostly text-mined (8):
PMP22 STATH CYP2B6 CYP2B7P SEPTIN4 SRSF2 NR1I2 SEPTIN11

Disease: AMYOTROPHY, HEREDITARY NEURALGIC
UMLS: C1834304
